disulfiram
Homo sapiens, DSigDB

Evidence: PubChem bioassay activity

Targets (54):
- ATAD5 (ATPase family AAA domain containing 5): Potency 18.3489 uM
- NLRP1 (NLR family pyrin domain containing 1)
- NR1I2 (nuclear receptor subfamily 1 group I member 2): Potency 70.7946 uM
- RUNX1 (RUNX family transcription factor 1): Potency 0.2818 uM; Potency 0.7943 uM
- PPARD (peroxisome proliferator activated receptor delta): Potency 0.0871 uM
- HSPB1 (heat shock protein family B (small) member 1): Ratio Potency (uM) 0.0419981 uM; Ratio Potency (uM) 0.152891 uM; Ratio Potency (uM) 0.749722 uM
- IL1B (interleukin 1 beta)
- PHOSPHO1 (phosphoethanolamine/phosphocholine phosphatase 1)
- CBFB (core-binding factor subunit beta): Potency 0.2818 uM; Potency 0.7943 uM
- CYP19A1 (cytochrome P450 family 19 subfamily A member 1): Potency 0.0352 uM; Potency 0.0686 uM; Potency 0.1679 uM
- CFTR (CF transmembrane conductance regulator)
- ADRB2 (adrenoceptor beta 2): Potency 0.6513 uM
- AGTR1 (angiotensin II receptor type 1): IC50 6.637 uM
- APLNR (apelin receptor): IC50_Mean 2.63 uM
- PLK1 (polo like kinase 1): Potency 0.8437 uM
- TAAR1 (trace amine associated receptor 1)
- CXCR6 (C-X-C motif chemokine receptor 6)
- HSP90AA1 (heat shock protein 90 alpha family class A member 1): AC50_uM 5.178 uM
- CBX1 (chromobox 1): Potency 17.7828 uM; Potency 28.1838 uM
- NOD1 (nucleotide binding oligomerization domain containing 1)
- APP (amyloid beta precursor protein)
- CBR3 (carbonyl reductase 3)
- STK33 (serine/threonine kinase 33)
- ABCB1 (ATP binding cassette subfamily B member 1)
- EHMT2 (euchromatic histone lysine methyltransferase 2): Potency 0.8913 uM; Potency 1.2589 uM; Potency 1.3371 uM; Potency 3.5481 uM
- NFE2L2 (NFE2 like bZIP transcription factor 2): Potency 0.077 uM; Potency 27.306 uM
- CYP2C9 (cytochrome P450 family 2 subfamily C member 9): Potency 0.3981 uM; Potency 2.5119 uM
- ABHD5 (abhydrolase domain containing 5, lysophosphatidic acid acyltransferase): IC50 1.622 uM; IC50 6.959 uM
- CYP3A4 (cytochrome P450 family 3 subfamily A member 4): Potency 7.9433 uM; Potency 15.8489 uM
- TDP1 (tyrosyl-DNA phosphodiesterase 1): Potency 0.0206 uM; Potency 0.0326 uM; Potency 0.0447 uM; Potency 0.0531 uM
- PRMT1 (protein arginine methyltransferase 1)
- NR2E3 (nuclear receptor subfamily 2 group E member 3)
- PLIN1 (perilipin 1): IC50 6.959 uM
- AR (androgen receptor): Potency 0.0992 uM; Potency 0.123 uM; Potency 0.2169 uM; Potency 0.266 uM
- VDR (vitamin D receptor): Potency 1.2589 uM; Potency 3.1623 uM; Potency 5.0119 uM; Potency 11.2202 uM
- PLIN5 (perilipin 5): IC50 1.622 uM
- GFER (growth factor, augmenter of liver regeneration)
- ALDH1A1 (aldehyde dehydrogenase 1 family member A1): Potency 0.0891 uM; Potency 0.1 uM; Potency 0.1778 uM; Potency 0.1995 uM
- PTGER2 (prostaglandin E receptor 2)
- GLS (glutaminase): Potency 7.9433 uM
- CYP2C19 (cytochrome P450 family 2 subfamily C member 19): Potency 0.7943 uM; Potency 5.0119 uM
- CHRM1 (cholinergic receptor muscarinic 1)
- MPHOSPH8 (M-phase phosphoprotein 8): Potency 10.0 uM
- AHR (aryl hydrocarbon receptor)
- MTOR (mechanistic target of rapamycin kinase): Potency 1.8493 uM
- NFKB1 (nuclear factor kappa B subunit 1): Potency 7.0795 uM
- HPGD (15-hydroxyprostaglandin dehydrogenase): Potency 2.5119 uM; Potency 2.8184 uM; Potency 3.1623 uM; Potency 3.9811 uM
- THPO (thrombopoietin): Potency 0.3981 uM
- CYP1A2 (cytochrome P450 family 1 subfamily A member 2)
- GMNN (geminin DNA replication inhibitor): Potency 0.0151 uM; Potency 0.03 uM; Potency 0.1066 uM; Potency 0.206 uM
- PPARG (peroxisome proliferator activated receptor gamma): Ratio Potency (uM) 15.4845 uM
- CCR6 (C-C motif chemokine receptor 6)
- SMARCA2 (SWI/SNF related BAF chromatin remodeling complex subunit ATPase 2)
- RGS4 (regulator of G protein signaling 4): Potency 1.0621 uM
